GO term: tRNA nucleotidyltransferase activity
Species: Pseudomonas aeruginosa PAO1
Database: Gene Ontology annotations
Description: Catalysis of the reaction: tRNA(n+1) + phosphate = tRNA(n) + a nucleoside diphosphate.
Identifier: GO:0009022
Parent terms: is a nucleotidyltransferase activity; is a catalytic activity, acting on a tRNA
Aspect: molecular function
Evidence codes: IEA electronic annotation

Genes annotated directly (1):
- rph (ribonuclease PH): enables, IEA
